response to gravity
Homo sapiens, Gene Ontology annotations

Any process that results in a change in state or activity of a cell or an organism (in terms of movement, secretion, enzyme production, gene expression, etc.) as a result of a gravitational stimulus.

Identifier: GO:0009629
Synonyms: response to gravitational stimulus
Parent terms: is a response to abiotic stimulus
Aspect: biological process
Evidence codes: IEA electronic annotation

Genes annotated directly: involved in, IEA (6):
BGLAP, STX1A, FOS, GHR, MSTN, KRAS
